RAB31 (Homo sapiens): relations recorded in curated interaction databases

RAB31 interacts with ABCC2 (BioGRID) [PMID 22939629]; ACOT13 (BioGRID) [PMID 22939629]; ADRA1A (IntAct/BioGRID) [PMID 30021884]; AGR2 (BioGRID) [PMID 30575818]; AKAP1 (BioGRID) [PMID 34079125]; ALS2CL (IntAct/BioGRID) [PMID 32296183]; AMMECR1L (BioGRID) [PMID 33961781]; CALR (IntAct) [PMID 32814053]; CD55 (BioGRID) [PMID 22939629]; CDV3 (BioGRID) [PMID 22939629]; CHM (IntAct/BioGRID) [PMID 26186194, 28514442, 33961781]; CHML (IntAct/BioGRID) [PMID 26186194, 28514442, 33961781]; DHX30 (BioGRID) [PMID 22939629]; DLST (IntAct) [PMID 32814053]; EEA1 (BioGRID) [PMID 19725050, 24644286]; EGFR (BioGRID) [PMID 19725050, 24644286]; EIF4G1 (BioGRID) [PMID 22939629]; ELAVL1 (BioGRID) [PMID 19322201]; FLOT1 (BioGRID) [PMID 22939629]; GDI1 (IntAct/BioGRID) [PMID 26496610, 28514442, 33961781]; GDI2 (IntAct/BioGRID) [PMID 26186194, 28514442, 33961781]; HNRNPH1 (BioGRID) [PMID 26760575]; HNRNPM (BioGRID) [PMID 22939629]; HRAS (BioGRID) [PMID 30639242]; ILF3 (BioGRID) [PMID 22939629].
RAB31 interacts with LAMTOR3 (BioGRID) [PMID 22939629]; MAPK6 (IntAct/BioGRID) [PMID 21900206]; MPP3 (IntAct/HPRD) [PMID 16169070]; NCSTN (BioGRID) [PMID 22939629]; NEK7 (IntAct) [PMID 32814053]; OCRL (IntAct/BioGRID) [PMID 19795375, 21378754]; PLEKHA4 (BioGRID) [PMID 31091453]; RAB1A (BioGRID) [PMID 22939629]; RAB22A (IntAct/BioGRID) [PMID 26186194, 28514442, 33961781]; RAB5A (BioGRID) [PMID 26186194, 33961781]; RAB8A (BioGRID) [PMID 22939629]; RABGGTA (IntAct/BioGRID) [PMID 26186194, 28514442, 33961781]; RABGGTB (IntAct/BioGRID) [PMID 26186194, 28514442, 33961781]; RAP1GDS1 (BioGRID) [PMID 26186194, 33961781]; RIN3 (BioGRID) [PMID 32552912]; SCP2 (BioGRID) [PMID 22939629]; STX7 (BioGRID) [PMID 22939629]; TCTN2 (IntAct/BioGRID) [PMID 26638075]; TCTN3 (IntAct/BioGRID) [PMID 26638075]; TRIM25 (BioGRID) [PMID 29117863]; TRIM4 (IntAct/BioGRID) [PMID 26186194, 28514442, 33961781]; TRIM67 (BioGRID) [PMID 36215168].